# AMPA selective glutamate receptor signaling pathway

Organism: Homo sapiens
Source: Gene Ontology annotations
Aspect: biological process
Evidence codes: IGI genetic interaction; ISS sequence or structural similarity

The series of molecular signals initiated by glutamate binding to an AMPA-selective glutamate receptor on the surface of the target cell, followed by the movement of ions through a channel in the receptor complex, and ending with the regulation of a downstream cellular process, e.g. transcription.

Genes annotated directly (5):
- NRXN1 (neurexin 1): acts upstream of, ISS
- NLGN1 (neuroligin 1): involved in, ISS
- MEF2C (myocyte enhancer factor 2C): acts upstream of negative effect, ISS
- SHANK1 (SH3 and multiple ankyrin repeat domains 1): acts upstream of positive effect, ISS
- ADRB2 (adrenoceptor beta 2): involved in, IGI with ComplexPortal:CPX-1070 (has input GRIA1) PMID:20395454

Complexes and other annotated entities (1):
- Amyloid-beta protein 42 complex: acts upstream of positive effect, IGI with ADRB2 (has input GRIA1) PMID:20395454

Identifier: GO:0098990
Parent terms: is a ionotropic glutamate receptor signaling pathway
